microRNA set: linoleic acid metabolic process (GO:0043651)
Species: Homo sapiens
Database: miEAA, GO Annotations indirect mature

microRNAs (193):
hsa-miR-196a-5p, hsa-miR-24-1-5p, hsa-miR-155-5p, hsa-miR-4448, hsa-miR-451b, hsa-miR-4690-5p, hsa-miR-329-5p, hsa-miR-19b-3p, hsa-miR-484, hsa-miR-570-5p, hsa-miR-4776-5p, hsa-miR-6766-5p, hsa-miR-513a-3p, hsa-miR-6734-3p, hsa-miR-6757-5p, hsa-miR-4798-3p, hsa-miR-3680-5p, hsa-miR-506-5p, hsa-miR-1-3p, hsa-miR-3154, hsa-miR-129-5p, hsa-miR-548ba, hsa-miR-3185, hsa-miR-4644, hsa-miR-6787-3p,
hsa-miR-4707-5p, hsa-miR-6742-3p, hsa-miR-1293, hsa-miR-3127-5p, hsa-miR-363-5p, hsa-miR-1827, hsa-miR-4535, hsa-miR-6512-3p, hsa-miR-4696, hsa-miR-6756-5p, hsa-miR-4768-3p, hsa-miR-24-2-5p, hsa-miR-324-3p, hsa-miR-185-5p, hsa-miR-6792-3p, hsa-miR-218-5p, hsa-miR-1470, hsa-miR-6784-3p, hsa-miR-4270, hsa-miR-30b-5p, hsa-miR-3620-3p, hsa-miR-3672, hsa-miR-4695-3p, hsa-miR-4524a-3p, hsa-miR-10a-5p,
hsa-miR-9500, hsa-miR-6864-3p, hsa-miR-4692, hsa-miR-4747-5p, hsa-miR-3616-3p, hsa-miR-26b-5p, hsa-miR-6769a-5p, hsa-miR-671-3p, hsa-miR-455-3p, hsa-miR-5683, hsa-miR-219b-3p, hsa-miR-548g-3p, hsa-miR-5587-3p, hsa-miR-548ai, hsa-miR-181a-5p, hsa-miR-4758-3p, hsa-miR-4722-5p, hsa-miR-4432, hsa-miR-520a-5p, hsa-miR-92a-3p, hsa-miR-652-3p, hsa-miR-4667-3p, hsa-miR-7515, hsa-miR-4514, hsa-miR-4748,
hsa-miR-3934-5p, hsa-miR-548aj-5p, hsa-miR-17-3p, hsa-miR-215-5p, hsa-miR-654-5p, hsa-miR-6769b-5p, hsa-miR-599, hsa-miR-5192, hsa-miR-6776-5p, hsa-miR-192-5p, hsa-miR-548f-5p, hsa-miR-6165, hsa-miR-6835-3p, hsa-miR-544a, hsa-miR-25-5p, hsa-miR-30c-5p, hsa-miR-1913, hsa-miR-6748-5p, hsa-miR-548ag, hsa-let-7b-5p, hsa-miR-642a-5p, hsa-miR-5699-5p, hsa-miR-30e-5p, hsa-miR-124-3p, hsa-miR-646,
hsa-miR-4422, hsa-miR-3145-3p, hsa-miR-211-3p, hsa-miR-4797-5p, hsa-miR-6840-3p, hsa-miR-5007-5p, hsa-miR-6865-3p, hsa-miR-324-5p, hsa-miR-6808-5p, hsa-miR-4778-3p, hsa-miR-335-5p, hsa-miR-500a-3p, hsa-miR-4260, hsa-miR-18a-3p, hsa-miR-16-5p, hsa-miR-6752-3p, hsa-miR-4683, hsa-miR-1468-3p, hsa-miR-525-5p, hsa-miR-548av-3p, hsa-miR-6849-3p, hsa-miR-125b-5p, hsa-miR-96-5p, hsa-miR-6880-5p, hsa-miR-5587-5p,
hsa-miR-6802-5p, hsa-miR-6754-5p, hsa-miR-133b, hsa-miR-8055, hsa-miR-30a-5p, hsa-miR-3667-3p, hsa-miR-513a-5p, hsa-miR-548x-5p, hsa-miR-6890-3p, hsa-miR-6893-5p, hsa-miR-940, hsa-miR-665, hsa-miR-8057, hsa-miR-660-3p, hsa-miR-5691, hsa-miR-6805-3p, hsa-miR-1306-5p, hsa-miR-139-3p, hsa-miR-6134, hsa-miR-1227-5p, hsa-miR-711, hsa-miR-4781-3p, hsa-miR-658, hsa-miR-195-5p, hsa-miR-302f,
hsa-miR-6793-3p, hsa-miR-548aw, hsa-miR-3665, hsa-miR-6720-5p, hsa-miR-4772-3p, hsa-miR-6815-5p, hsa-miR-4441, hsa-miR-4464, hsa-miR-6801-3p, hsa-miR-6865-5p, hsa-miR-9-3p, hsa-miR-615-3p, hsa-miR-4695-5p, hsa-miR-6862-3p, hsa-miR-924, hsa-miR-6810-3p, hsa-miR-620, hsa-miR-19a-3p, hsa-miR-6763-3p, hsa-miR-548g-5p, hsa-miR-6745, hsa-miR-423-3p, hsa-miR-4691-5p, hsa-miR-6736-3p, hsa-miR-203a-3p,
hsa-miR-5196-5p, hsa-miR-133a-3p, hsa-miR-23a-3p, hsa-miR-1270, hsa-miR-4736, hsa-miR-4306, hsa-miR-6501-3p, hsa-miR-212-5p, hsa-miR-6875-3p, hsa-miR-4699-3p, hsa-miR-3189-5p, hsa-miR-486-3p, hsa-miR-3161, hsa-miR-4483, hsa-miR-30d-5p, hsa-miR-552-3p, hsa-miR-3180-5p, hsa-miR-541-3p
